PMC4294505 F9
Homo sapiens, Enrichr library PFOCR Pathways 2023

Study: PMC4294505
Set type: genes read from a pathway figure of a published paper
Resource: https://pfocr.wikipathways.org/

Genes (11):
CCL19, CCL19-PS1, CCL21A, CCL21B, CCL21D, CCR7, GM10591, GM12407, GM13304, GM21104, GM2564
